Organism: Homo sapiens
Source: Human Phenotype Ontology gene annotations
Further genes annotated only to more specific terms: 464

Genes with this phenotype in their diseases (23):
- MYH3 (myosin heavy chain 3): Autosomal recessive multiple pterygium syndrome (ORPHA:2990, occasional)
- B2M (beta-2-microglobulin): Variant ABeta2M amyloidosis (ORPHA:314652, occasional)
- PEX19 (peroxisomal biogenesis factor 19): Zellweger syndrome (ORPHA:912, occasional)
- PEX6 (peroxisomal biogenesis factor 6): Zellweger syndrome (ORPHA:912, occasional)
- TRPV3 (transient receptor potential cation channel subfamily V member 3): Mutilating palmoplantar keratoderma with periorificial keratotic plaques (ORPHA:659, occasional)
- PEX3 (peroxisomal biogenesis factor 3): Zellweger syndrome (ORPHA:912, occasional)
- PEX5 (peroxisomal biogenesis factor 5): Zellweger syndrome (ORPHA:912, occasional)
- CHD6 (chromodomain helicase DNA binding protein 6): Hallermann-Streiff syndrome (ORPHA:2108, frequent)
- MBTPS2 (membrane bound transcription factor peptidase, site 2): Mutilating palmoplantar keratoderma with periorificial keratotic plaques (ORPHA:659, occasional)
- PANK2 (pantothenate kinase 2): Classic pantothenate kinase-associated neurodegeneration (ORPHA:216866, frequent)
- PEX26 (peroxisomal biogenesis factor 26): Zellweger syndrome (ORPHA:912, occasional)
- TCTN3 (tectonic family member 3): Orofaciodigital syndrome type 4 (ORPHA:2753, very frequent)
- PEX13 (peroxisomal biogenesis factor 13): Zellweger syndrome (ORPHA:912, occasional)
- PEX10 (peroxisomal biogenesis factor 10): Zellweger syndrome (ORPHA:912, occasional)
- PEX14 (peroxisomal biogenesis factor 14): Zellweger syndrome (ORPHA:912, occasional)
- PEX16 (peroxisomal biogenesis factor 16): Zellweger syndrome (ORPHA:912, occasional)
- CHRNG (cholinergic receptor nicotinic gamma subunit): Autosomal recessive multiple pterygium syndrome (ORPHA:2990, occasional)
- PEX12 (peroxisomal biogenesis factor 12): Zellweger syndrome (ORPHA:912, occasional)
- PEX11B (peroxisomal biogenesis factor 11 beta): Zellweger syndrome (ORPHA:912, occasional)
- SLC39A4 (solute carrier family 39 member 4): Acrodermatitis enteropathica (ORPHA:37, frequent)
- PEX2 (peroxisomal biogenesis factor 2): Zellweger syndrome (ORPHA:912, occasional)
- PEX1 (peroxisomal biogenesis factor 1): Zellweger syndrome (ORPHA:912, occasional)
- PERP (p53 apoptosis effector related to PMP22): Mutilating palmoplantar keratoderma with periorificial keratotic plaques (ORPHA:659, occasional)

Phenotype: Abnormality of the tongue
Any abnormality of the tongue.
Identifier: HP:0000157
Synonyms: Abnormal tongue; Glossal abnormality; Lingual abnormality; Tongue abnormality
Parent terms: is a Abnormality of the mouth
Child terms with annotated genes: Abnormal tongue morphology (397); Abnormal tongue physiology (99); Tongue edema (2); Neoplasm of the tongue (43)
